Drug targets in DrugBank (Homo sapiens), target genes, then the drug

HTR6: SUVN-502
HTR7, HRH2, HRH4, ADRA1D, HTR2A, SLC6A4, ADRA1B, KCNQ2, HTR1D, HTR6, NTRK2, KCNA1, HTR2C, HTR1B, OPRM1, CHRM1, SLC6A2, ADRA1A, OPRD1, ADRA2A, HTR1A, KCNH2, SIGMAR1, OPRK1, KCNQ3, HRH1, NTRK1: Amitriptyline
HTR7, GRIN1, HRH2, HRH4, HTR2A, DRD4, SLC6A4, DRD5, ADRA2C, ADRA1B, HTR1E, HTR1D, ADRA2B, HTR6, HTR5A, DRD3, HTR2B, HRH3, HTR2C, DRD2, HTR1B, OPRM1, CHRM2, CHRM3, CHRM1, CHRM4, CHRM5, ADRB1, HTR3A, ADRB2, ADRA1A, OPRD1, SLC6A3, ADRA2A, HTR1A, DRD1, OPRK1, HRH1: Aripiprazole
HTR7, HTR2A, DRD4, DRD5, ADRA2C, ADRA1B, HTR1E, HTR1D, ADRA2B, HTR6, DRD3, HTR2C, DRD2, HTR1B, CHRM2, CHRM3, CHRM1, CHRM4, CHRM5, HTR3A, ADRA1A, ADRA2A, HTR1A, DRD1, HRH1: Aripiprazole lauroxil
HTR7, HTR2A, HTR1D, HTR6, HTR5A: Bufotenine
HTR7, HRH4, HTR2A, DRD4, DRD5, ADRA2C, ADRA1B, HTR1E, HTR1D, ADRA2B, HTR6, CALY, DRD3, HTR2C, DRD2, HTR1B, GSTP1, CHRM2, CHRM3, GABBR1, CHRM1, CHRM4, CHRM5, GABRA1, HTR3A, ADRA1A, ADRA2A, HTR1A, GABBR2, DRD1, GABRB1, GABRG1, HRH1: Clozapine
HTR7, HRH2, HRH4, HTR2A, DRD4, SLC6A4, DRD5, ADRA2C, ADRA1B, HTR1E, HTR1D, ADRA2B, HTR6, HTR5A, DRD3, HTR2C, DRD2, HTR1B, CHRM2, CHRM3, CHRM1, CHRM4, CHRM5, ADRB1, HTR3A, SLC6A2, ADRA1A, SLC6A3, ADRA2A, HTR1A, DRD1, HRH1: Loxapine
HTR7: SB-269970
HTR7, HTR2A, DRD4, DRD5, ADRA2C, ADRA1B, HTR1E, HTR1D, ADRA2B, HTR6, HTR5A, DRD3, CHRNA7, HTR2C, DRD2, HTR1B, CHRM2, CHRM3, CHRM1, CHRM4, CHRM5, HTR3A, ADRA1A, ADRA2A, HTR1A, DRD1, HRH1: Ziprasidone
IARS2, IARS1, ACADSB, BCAT1, BCAT2: Isoleucine
ICAM1: Alicaforsen
ICAM1, ITGAL: Lifitegrast
IDE, A2M: Bacitracin
IDH1, IDH2, ACO2: Isocitric Acid
IDH1: Ivosidenib
IDH1, HSD17B1, AKR1B10, HSD11B1, DHRS11, DHFR, POR, HSD17B8, NNT, G6PD, ADH1B, FDXR, ME1, MDH1, DCXR, AKR1A1, AKR1C2, AKR1C1, BLVRB, SPR, MTHFD1, PTGR1, AKR1B1, DHRS4L1, HMGCR, CRYZ, DECR1, AKR1C3, NOS1: Nicotinamide adenine dinucleotide phosphate
IDH1: Olutasidenib
IDH3G, IDH1, IDH2, IDH3B, IDH3A: Enasidenib
IDH3G, PPP1CC, TAB1, SOD2, PCK2, IDH3A, ARG1, GLUL: Manganese cation
IDH3G, IDH1, IDH2, IDH3B, IDH3A: Vorasidenib
IDI1, FDPS: Dimethylallyl Diphosphate
IDO1: 4-Phenyl-1h-Imidazole
IDO1: Epacadostat
IDO1: Indoximod
IFNA2: Sifalimumab
IFNAR1: Anifrolumab
IFNAR1: Human interferon beta
IFNAR1: Interferon alfa
IFNAR1: Peginterferon beta-1a
IFNAR1: Ropeginterferon alfa-2b
IFNAR2, IFNAR1: Human interferon omega-1
IFNAR2, IFNAR1: Interferon alfa-2a
IFNAR2, IFNAR1, IFNA2: Interferon alfa-2b
IFNAR2, IFNAR1: Interferon alfa-n1
IFNAR2, IFNAR1: Interferon alfa-n3
IFNAR2, IFNAR1: Interferon alfacon-1
IFNAR2, IFNAR1: Interferon beta-1a
IFNAR2, IFNAR1: Interferon beta-1b
IFNAR2, CACNA1I: Nylidrin
IFNAR2, IFNAR1: Peginterferon alfa-2a
